# Zfpm1 (zinc finger protein, multitype 1)

Organism: Mus musculus
Source: ChIP-Atlas target genes
Method: ChIP-seq peaks within 1 kb of the transcription start site, averaged over public experiments; at most 1,000 genes are listed

Genes ranked by mean peak score (1000):
Ttc32 Spopl Tnfaip1 Ift20 Fcer2a Or2y11 Rpl35 Bod1 Or2y6 Or6c2b Tas2r134 Dynlt2a2 Dynlt2a3 Lck Tcte3 Slfn10 Asmt Ermardl2 Ermardl1 Ermard Eprs1 Nxt2 Sde2 Art2b Egr1
Sfi1 Esrrb Hjurp A730008H23Rik Sele BC003965 Sf3b5 Gpn3 Fam216a Slc5a6 Atraid Utp25 Gpr55 Slc25a32 Dcaf13 Mief1 Stk40 Chmp4b Map2k6 Zc3h3 Prkrip1 Ap2m1 Ccnt2 Fbxw7 Nuf2
Mapkapk5 Ndufa9 Gtf2h3 Eif2b1 Otud6b Dgat1 Get4 Esyt2 Gm2237 Ubl3 Csnk1g2 Uspl1 Mtmr10 Triap1 Gatc Gale Rnf139 Nup133 Itk Scrib Cnr2 Abcf2 Mis18bp1 Nolc1 Zfp41
Pcbp2 Ctnnbl1 Trak2 Adsl Nudt9 Mrgpra2b Rpl3 Dynlt1b BC004004 Atf6 Sspn Usp42 Trappc9 Rmnd1 Dcph1 Tespa1 Snrpc Rnf7 Tmed2 Ptcd1 Cpsf4 Ube3c Noc4l Ddx51 Actr3
Uchl5 Snx17 Ro60 Eif2b4 Gzma Senp2 Kctd5 Gss Fyco1 Rnf166 Ctu2 Slc25a23 Get1 Timm13 Epg5 Htra2 Hsph1 Acin1 Aasdh 1700123O20Rik Rpl23 Pigm Ddx41 Nelfa Xab2
Pet100 Cherp Sympk Foxa3 Senp8 Prcc Myo9a Rpl27 Naa40 Armh1 Cant1 Gorasp2 Zc3h18 Rer1 Morn1 Eif3d Cluh Tyw2 Snrnp200 Actb 1810024B03Rik Ctsm Polr2k Sap30bp Recql5
Dnajc24 Ppp4r3b Cmtr1 Tyw1 Sbds Ankle2 Tmem229b Ptpn2 Rsrc2 Kntc1 Atg16l1 Dhx8 Nfx1 Atp6v1c1 Dars2 Trmt2a Ranbp1 Hif1a Zfp846 Haus5 Emc7 Eef1g Cdk11b Eif4b Aaas
Chlsn Psmb2 Med6 Ddx10 Snx12 Gspt1 Mterf1a Fdxacb1 Cfap68 Cops4 Pabir1 Aopep Psmd12 Pigc Mmachc Ciao2a Ccdc163 4930558K02Rik Neurl4 2810408A11Rik Ints1 Stk25 Ppih Mrpl12 Vta1
Poc5 Rfc4 Mrps14 Cpsf1 Laptm5 Birc6 Wdr45b Desi2 Washc5 Nsmce2 Cnot10 Gtf3c2 Atp5me Kxd1 Mtmr14 Dph5 Ccna2 Tnnt3 Exosc4 Krr1 B3galt5 Psmd3 Mterf1b Dus1l Wdsub1
Rfc1 Gfus Gatb Rhot1 Dnpep Trmt5 Slc38a6 Chmp7 Ppp1r15b Inpp5k Ttc4 Myl4 Cdc27 Atg5 Tmem147 Fitm2 Chd8 Phf7 Bap1 Tbck Srpra Foxred1 Dhx16 Aimp1 Yif1b
Recql4 Lrrc14 Guf1 Rnf115 Ppip5k2 Polr3c Naa30 Gin1 Tfb2m Cnst Cacybp Atr 1700065D16Rik Med9 Mapkap1 Faf2 Cdc34 Cox18 Dus2 Ddx28 Bloc1s5 Vamp3 Ndufaf5 Esf1 Rfx5
Wdr7 Tmem53 Supv3l1 Dnajb6 Chmp6 H2bc4 H2ac6 Wdr43 Efcab3 Timm44 Tubg1 Retreg3 Gclm Prpf19 Urgcp Ndufa10 Ipo8 Tbc1d23 Mtmr6 Mrps17 Ppp4c Prkar1b Dnaaf5 Sys1 Rtf2
Ahctf1 Dnajc30 Bud23 Bfsp2 Zfp707 Ndufs2 Faf1 Dcp1a Mrpl17 Chmp5 Ccdc174 Bag1 Etfdh Ccdc126 4930579G24Rik Whr1 Dxo Rlf Pgk1 Irgq Fem1b Ubr4 Cldn4 Aph1a Coa8
Bag5 Uvssa Tsga10 Smug1 Rad21 Cwc25 Tpr Odr4 Trmt6 Tbcd Mul1 Mcm8 Wdhd1 Vps29 Socs4 Rad9b Or10al3 Exoc7 Dnajb12 Dync1i2 Rdm1 Birc2 Senp3 Ptprf Psmd9
Prr3 Ift46 Gnl1 Smndc1 Clrn2 Lig4 Sptbn1 Chordc1 Arl8b Ost4 Mrpl10 Lsm4 Lrrc46 Fahd2a Btrc Gtf2b Pgam5 Morc3 Frg1 Svbp Mrps16 Bloc1s4 Mdn1 Tesk1 Slc3a2
Kifc1 Dock2 Brd10 Cwc22 Surf6 Rrm1 Mvk Mmab Psmb6 Parl Ttll5 Tgds Nat10 Erg28 Bod1l Taf1a Nup214 Med26 Mrfap1 Pierce2 Ccpg1 Mta2 Tada1 Map2k7 Rab33b
Heatr1 Cct4 Trappc8 Erlin2 Ddost Szt2 Rab5if Mfsd8 Med8 Clptm1l Commd1 Vps33a Napg Med18 Zfp317 Wbp4 Smpd4 Myl6b Elf1 Aspscr1 Vps51 Eif2b5 Cyp2c50 Tmem250 Rgl1
Arpc5 Cdkn2aip Ythdf2 Sphk2 Cdc73 Wiz Tmem181a Slc25a19 Haus6 Gtf2h4 Wdr53 Trmt44 Fbxo45 Usf1 Scfd1 Retsat Pelp1 Elmod3 Palb2 Dctn5 Cyrib Xpo5 Polh Cwf19l1 Phf23
Rrp1 Rbm5 Hint3 Gar1 Zranb1 Usp8 Polr3a Otud4 Magoh Snd1 Psmc4 Prkab1 Tchp Ncln Mrgpra2a Med4 Ccar2 Card6 Nup155 Mzt2 Trap1 Spag9 Gps2 Xpnpep3 St13
Rpl9 Ranbp3 Orc5 Lias Psap Invs Erp44 Zfp408 Ptpn11 Pigg Mapkbp1 Il2ra Virma Polr3f Fra10ac1 Dzank1 Sec31a Nol12 Usp10 Nr2c1 Ep400 Eftud2 Dnaaf19 A430005L14Rik Tbccd1
Dnajb11 Chrac1 Ap2s1 Sharpin Mff Maf1 Polr1f Cyren Crebl2 Tmem183a Tsn Tmem43 Smarcad1 Chchd4 AW549877 Snrpe Pabpc4 Atp9b Zfp142 Tiprl Mrpl2 Klc4 Brms1 Bcs1l Anapc10
Abce1 Sepsecs Psmd7 Leng8 C2cd5 Vps28 Slc52a2 Fbxl6 Faap100 Ap2b1 Abcf3 Rmdn3 Pitpnb Stk32c Rnf14 Ndufv1 Lrrc27 Azin1 Pfas Zfpl1 Thumpd3 Mtrex Dhx29 Cdca5 Psma6
Dimt1 Arf1 Ube2q1 Rbm25 Ints4 Sdhb Acad9 Mcrs1 Lmnb1 Tars1 Plaa Med23 Kifc5b Atg7 Them4 Ppwd1 Mettl14 Cenpk Tomm7 Rnf111 Nup107 Galk2 Derl1 Cops2 Tmem115
Slc2a3 Ddx55 Ccp110 Top3b Scnm1 Mrpl4 Lysmd1 Ift172 Edf1 Ap1g1 Golga7 Aptx Zfp865 Tomm6 Slc25a16 Rbm22 Lonp2 Eif4e Tubgcp6 Arf4 Spty2d1 Nop14 Ncbp2 Grk4 Actr2
Ncbp2as2 Katnal1 Opa1 Uqcrfs1 Prkacb Ess2 Cnot1 Vrk1 Sec61a1 Sart3 Pprc1 Iscu Map3k4 Cltc Tle6 Gle1 Senp5 Samd9l Ppil4 Ifrd2 Ddx20 Cenps Bet1 Znhit6 Rangap1
Mrps18c Med17 Helq Cmss1 Rrp1b Eed Cyth1 Chmp1b 2300009A05Rik Txnl4b Rptor Kctd3 Fancd2 Emc3 Dhx38 Rbsn Pnkd Ndufb6 Klhl12 Aamp Zfyve1 Rnf123 Pold3 Pcmt1 Mst1
Lats1 Rexo1 Pfdn2 Nit1 Cacul1 Arhgef1 Pabpc1 Dnajc16 Tti2 Tmem39a Setd3 Mecr Endov Ccnk Clcn4 Angel2 Tomm40 Tmem203 Ndor1 Kbtbd7 Grpel1 Bax Suco Rce1 Mrpl45
Map3k14 Rps20 Ralgapb Nsun5 Ndufab1 Gm13547 Dram2 Cept1 Baz1b Togaram1 Psmd8 Klhl28 Phf20l1 Yme1l1 Spink10 Mastl Fbxo38 Fbxl15 Seh1l Hdgf U2surp Tmem129 Tacc3 Ndufs5 Lrrc57
Haus2 Eeig2 Cfap46 Cdk5rap2 Xpc Slc25a51 Pex3 Nucb1 Man1b1 Lsm3 Ipo9 Dennd6b Adat2 Zfp706 Slc39a13 Abhd18 Tufm Klhl20 Kif20b Cdiptos Cdipt Zranb2 Skic8 Rrp15 Mrpl48
Gpam Gna11 Eif3f Xrn1 Smu1 Ubr7 Strn Slc9a9 Pan3 Immt Gon7 Gm20604 Ubqln4 Rab3gap2 Pom121 Mrpl49 Lamtor2 Fau Cenpw Thoc3 Thoc1 Nfxl1 Mark2 Ubn2 Cdk13
Zdhhc3 Tmem39b Exosc7 Eif4h Diaph1 Cap1 Actn4 Terf2 Sft2d1 Lct Siral2 Ppp6c Adss Tnpo2 Tfip11 Pop7 Polr2e Ccdc181 Ccdc124 Picalm Mrps10 Men1 Zfp148 Tor1aip2 Tor1aip1
Atrip Zfp729a Skp2 Lmbrd2 Zcrb1 Tfpt Spa17 Siae Prpf31 Pphln1 Pigu Zhx1 Vcf1 Mtnap1 Btbd8 Rps7 Mroh1 Kif2c Arih1 Tcp1 Nup42 Mrpl18 Bard1 Rbm28 Ran
Pdss2 Oasl1 Toe1 Tatdn3 Rsl24d1 Nsl1 Nras Mutyh Ergic2 Drg2 Ddx52 Zc3h15 Rpl38 Rnaset2b Exoc5 Ap5m1 Sugp2 Prkaa1 Bdp1 Armc6 Zfand2a Stxbp4 Hspe1 Hspd1 Cox11
Tssk6 Tbrg4 Psme3 Ndufa13 Map4k1 Ilrun Hps5 Gtf2h1 Eif3k D030056L22Rik Ptges3 Phb2 Klhdc8b Emg1 Dazap1 Ccdc71 Birc5 Slc15a4 Ahcyl1 Rps3 Pafah2 Kat7 Fbxo46 E4f1 Cops7a
Axin2 Gabpa Epn1 Atp5pf 9430015G10Rik Slc33a1 Ndufb5 Mrpl47 Mcoln1 Gpatch2l G3bp2 Zfp511 Tubgcp2 Tmcc3 Spout1 Zup1 Usp5 Ubr1 Ttll13 Rexo4 Asb7 Ttc13 Tcf3 Khdrbs1 Hif1an
Dcaf1 Ctcf Arv1 Taok2 Slco1c1 Prpf18 Gm13285 Bsdc1 Ubxn4 Ppp1r8 Med27 Zfp7 Zdhhc12 Tent2 Cdca8 Airim Tsfm Septin2 Sec61b Rad1 Pes1 Hspa4 Hdlbp Dpy19l4 Brix1
Alg2 Acbd3 Zscan25 Sema4d Ccnt1 Utp3 Trnt1 Tfg Pinx1 Pigk Nol10 Nbeal1 Ufl1 Nudt13 Ndel1 Mrpl22 Mettl1 Eef1akmt3 Ap4e1 Ssu72 Rpl35a Rapgef4 Pop4 Iqcg Bcl7b
Utp23 Stag1 Sbf1 Pcgf5 Nacc1 Mrps9 Eef1ece2 Eef1akmt4 Ccdc86 Alg3 Adrm1 Abt1 Wdfy2 Tsen2 Rpl29 Psmg3 Ncstn Kif23 Copa Zfp869 Tomm20 Tmco1 Ss18l2 Rpl32 Pgam1
Golga1 Dpp9 Znrd2 Pdcd2l Gemin4 Dbil5 Aurkaip1 Asb1 Wipi2 Ormdl3 Cox14 Copg1 Ankrd17 Akap1 Rbm8a Parp6 Nol11 Naa35 Lonp1 Gid4 Dhodh Catsperd Tedc1 Snx3 Sf3b2
Nek4 Mmp10 Mdm4 Zfp473 Vrk3 Snx11 Slc35e1 Rsrc1 Piwil4 Gm3264 Zfp622 Zcwpw2 Rnh1 Psat1 Azi2 Zfp523 Wdr19 Secisbp2l Cdadc1 Tsnax Mrm3 Glod4 Dnajc9 Avl9 9130401M01Rik
